antigen processing and presentation, endogenous lipid antigen via MHC class Ib
Bos taurus, Gene Ontology annotations

The process in which an antigen-presenting cell expresses lipid antigen of endogenous origin in association with an MHC class Ib protein complex on its cell surface. Class Ib here refers to non-classical class I molecules, such as those of the CD1 family.

Identifier: GO:0048006
Synonyms: antigen presentation, endogenous lipid antigen; endogenous lipid antigen processing and presentation via MHC class Ib
Parent terms: is a antigen processing and presentation of endogenous antigen; is a antigen processing and presentation of lipid antigen via MHC class Ib
Aspect: biological process
Evidence codes: IBA biological aspect of ancestor

Genes annotated directly: involved in, IBA (5):
- CD1A (CD1a molecule)
- CD1B5 (T-cell surface glycoprotein CD1b-1-like)
- CD1D (CD1D antigen, d polypeptide)
- CD1E (CD1e molecule)
- G3X693
